Organism: Homo sapiens
Source: GenCC gene-disease validity submissions

Genes (1):
- PPP3CA (protein phosphatase 3 catalytic subunit alpha): moderate (autosomal dominant, Ambry Genetics); strong (autosomal dominant, Labcorp Genetics (formerly Invitae)) PMID:25260786 PMID:28942967; strong (autosomal dominant, PanelApp Australia) PMID:29432562 PMID:32593294; strong (autosomal dominant, G2P) PMID:28942967

Disease: developmental and epileptic encephalopathy 91
Identifier: MONDO:0020630
